Organism: Homo sapiens
Source: DSigDB
Evidence: PubChem bioassay activity

Targets (2):
- DRD3 (dopamine receptor D3)
- ITGA4 (integrin subunit alpha 4)

Compound: MCPA
